Gene list: Focal glomerulosclerosis
Species: Homo sapiens
Database: Enrichr library DisGeNET
Set type: genes associated with a disease
Resource: https://www.disgenet.org

Genes (154):
ACE, ACTA2, ACTN4, ACTR3, AGT, AGTR1, AGTR2, AKR1B1, ALB, ANGPT2, ANK3, ANLN, APOE, APOL1, ARHGAP24, C1QL1, CASP3, CCL2, CCN2, CD2AP, CD40LG, CD44, CD80, CFH, CHP1,
CLCN5, CNKSR3, COL4A1, COL4A3, COL4A4, COL8A1, COL8A2, COQ6, COQ8B, CRB2, CRH, CTLA4, CXCL1, CXCR4, DMPK, EDN1, EPHB2, FBXW7, FN1, G6PC1, GABPA, GNAQ, HAVCR1, HLA-A, HNP1,
IGAN1, IGKV3-7, IL10, IL1A, IL1B, IL6, INF2, ITGA3, ITGB1, JAK3, KIRREL1, KLF6, KTWS, LINC01193, LIPC, LPL, MAGI1, MAPK1, MIR1225, MIR155, MIR1915, MIR193A, MIR200C, MIR30A, MIR490,
MIR663A, MMP14, MMP2, MMP9, MPV17, MYH1, MYH10, MYH9, MYO1E, NARS2, NES, NFE2L2, NOS2, NOTCH1, NPHP1, NPHP4, NPHS1, NPHS2, NRP2, NUP107, NUP205, NXF5, PAFAH1B1, PAX2, PAX8,
PCNA, PDGFD, PDLIM1, PDLIM2, PDSS2, PIAS1, PKD2, PLAU, PLCE1, PLCG1, PLEKHH2, PODXL, PON1, PPARG, PTPRO, PTPRU, RAC1, RAP1GAP, RARA, REN, RHOV, RPL10A, SCARB2, SDK1, SEC61A1,
SERPINE1, SESN2, SF3B1, SLC37A4, SMAD3, SMAD7, SMARCAL1, SMPDL3B, SPP1, SYNPO, TAGLN, TBPL1, TET2, TGFB1, TGFBR2, THBS1, TIMP1, TNF, TRPC6, TYRP1, VASP, VLDLR, VPS33A, WDR73, WT1,
WT1-AS, YWHAE, ZMPSTE24, ZNF592
